axon outgrowth variant WBPhenotype:0001224
Caenorhabditis elegans, WormEnrichr library RNAi Phenotypes WormBase 2018

Set type: genes associated with a phenotype

Genes (12):
- unc-51 (Serine/threonine-protein kinase unc-51)
- hlh-16 (BHLH domain-containing protein)
- enu-3.3 (ENhancer of Uncoordination)
- enu-3.4 (pseudo)
- enu-3.5 (ENhancer of Uncoordination)
- mig-15 (Serine/threonine-protein kinase mig-15)
- rack-1 (Small ribosomal subunit protein RACK1)
- wve-1 (WH2 domain-containing protein;Wiskott-Aldrich syndrome protein family member)
- enu-3.2 (ENhancer of Uncoordination)
- gex-3 (Membrane-associated protein gex-3)
- enu-3.6 (ENhancer of Uncoordination)
- enu-3.1 (ENhancer of Uncoordination)
